Organism: Mus musculus
Source: Alliance of Genome Resources disease annotations
Evidence codes: IEA electronic annotation

Associated genes (2):
- Cd40 (CD40 antigen): implicated via orthology, IEA based on Cd40 (Rno)
- Cd40lg (CD40 ligand): implicated via orthology, IEA based on Cd40lg (Rno)

Disease: Ehrlich tumor carcinoma
A transplantable, poorly differentiated malignant tumor which appeared originally as a spontaneous breast carcinoma in a mouse. It grows in both solid and ascitic forms.
Identifier: DOID:5050
Synonyms: Ehrlich's tumor; Ehrlich's tumour; Ehrlich Ascites Tumor; Ehrlich tumour carcinoma
Parent terms: is a carcinoma; is a breast carcinoma; is a Experimental Neoplasms
